hereditary ataxia
Xenopus laevis, Alliance of Genome Resources disease annotations

A neurodegenerative disease that is characterized by slowly progressive incoordination of gait and often associated with poor coordination of hands, speech, and eye movements.

Identifier: DOID:0050951
Synonyms: hereditary ataxias
Parent terms: is a neurodegenerative disease; is a Ataxia
Child terms with annotated genes: cerebellar ataxia (161); spastic ataxia (12); X-linked hereditary ataxia (4); autosomal dominant sensory ataxia 1 (2); episodic ataxia (9)
Evidence codes: IEA electronic annotation

Associated genes (1):
- atg5.L (autophagy related 5 L homeolog): implicated via orthology, IEA based on ATG5 (Hsa)

Further genes annotated to more specific terms (179):
afg3l2.L agtr1.L agtr1.S ano10.L aptx.L atcay.L atcay.S atg7.L atm.L atn1.L atn1.S atp2b3.L atp2b3.S atp8a2.L atxn1.L atxn1.S atxn10.L atxn2.L atxn2.S atxn3.L atxn3.S atxn7.L atxn7.S bax.L bax.S
becn1.L brf1.L brf1.S ca8.L ca8.S cacna1a.L cacna1a.S cacna1g.L cacna1g.S cacnb4.L cacnb4.S camta1.L camta1.S caprin1.L caprin1.S ccdc88c.L ccdc88c.S chp1.L chp1.S coa7.L coa7.S coq4.L coq8a.L coq8a.S cwf19l1.L
dab1.L dab1.S dnajc19.L dnmt1.L dnmt1.S eef2.2.S eef2.L eef2.S elovl4.L elovl4.S elovl5.L elovl5.S fat2.L fat2.S fgf14.L fgf14.S fmr1.L fmr1.S frmd4a.L frmd4a.S fxn.L gdap2.S grid2.S grm1.L grm1.S
hdac4.L hdac4.S ifng.L ifng.S ift140.L il6.L il6.S itm2b.L itpr1.L itpr1.S kcna1.L kcna1.S kcnd3.L kcnd3.S kif1c.S l2hgdh.L mars2.L mre11.L msto1.L mtpap.L nkx6-2.L nkx6-2.S nop56.L nptx1.L pcna.L
pcna.S pik3r5.L pik3r5.S pitrm1.L pld3.L pld3.S pmpca.L pmpca.S pnkp.S pnpla6.L pnpla6.S pnpt1.S polg.L polr3b.S ppp2r2b.L ppp2r2b.S prdx3.L prdx3.S prkcg.L prkcg.S pum1.L pum1.S rab3a.L rab3a.S rfc1.L
rnf170.L rnf170.S rnf216.L rpgrip1l.L rubcn.L sacs.L samd9l.L scn2a.L scyl1.L setx.L slc1a3.L slc1a3.S slc9a1.L slc9a1.S snx14.L sptbn2.L sptbn2.S stub1.L stub1.S syne1.L syne1.S syt14.L syt14.S tardbp.L tardbp.S
tbp.L tbp.S tdp1.L tdp2.S thap11.L thap11.S thg1l.L top1mt.L tpp1.L trpc3.L trpc3.S ttbk2.L ttbk2.S ttpa.L twnk.L uba5.S vamp1.L vamp1.S vldlr.L vldlr.S vps13d.L vps41.L vps41.S vwa3b.L wdr81.L
xrcc1.L xrcc1.S zfhx3.L zfhx3.S
